Organism: Homo sapiens
Source: miEAA, NPInter mature

microRNAs (1):
hsa-miR-106a-3p

microRNA set: LA16c-306E5.3
